Organism: Homo sapiens
Source: miEAA, NPInter mature

microRNAs (64):
hsa-miR-216b-5p, hsa-miR-1184, hsa-miR-10b-3p, hsa-miR-520a-3p, hsa-miR-302a-3p, hsa-miR-154-3p, hsa-miR-302e, hsa-miR-601, hsa-miR-26b-3p, hsa-miR-520f-3p, hsa-miR-302c-3p, hsa-miR-1284, hsa-miR-587, hsa-miR-200c-3p, hsa-miR-1228-3p, hsa-miR-200b-3p, hsa-miR-224-3p, hsa-miR-409-5p, hsa-miR-4257, hsa-miR-373-3p, hsa-miR-335-3p, hsa-miR-452-3p, hsa-miR-302d-3p, hsa-miR-3148, hsa-miR-519c-3p,
hsa-miR-4299, hsa-miR-550a-3p, hsa-miR-582-3p, hsa-miR-1202, hsa-miR-511-5p, hsa-miR-382-3p, hsa-miR-520e-3p, hsa-miR-1294, hsa-miR-200a-3p, hsa-miR-520b-3p, hsa-miR-4326, hsa-miR-522-3p, hsa-miR-4311, hsa-miR-340-3p, hsa-miR-342-3p, hsa-miR-372-3p, hsa-miR-509-3p, hsa-miR-216a-3p, hsa-miR-515-3p, hsa-miR-583, hsa-miR-4273, hsa-miR-1915-3p, hsa-miR-92a-2-5p, hsa-miR-29b-1-5p, hsa-miR-4290,
hsa-miR-155-3p, hsa-miR-142-3p, hsa-miR-382-5p, hsa-miR-299-3p, hsa-miR-302b-3p, hsa-miR-655-3p, hsa-miR-520c-3p, hsa-miR-520d-3p, hsa-miR-519e-3p, hsa-miR-2116-3p, hsa-miR-2115-3p, hsa-miR-718, hsa-miR-548c-3p, hsa-miR-495-3p

microRNA set: COPS8
